Organism: Homo sapiens
Source: KEA3, ARCHS4.coexp library
Content: genes co-expressed with the kinase across public RNA-seq samples

Co-expressed genes (300):
ABAT ABI2 ADCY1 ADCYAP1R1 ADGRB1 ADGRB2 ADGRB3 ADGRL1 ADGRL3 AGAP1 AKT3 ANK2 APBA1 APBA2 APBB1 APC APC2 APLP1 APP AQP4 ARHGAP21 ARHGAP33 ARHGEF4 ARHGEF9 ARNT2
ASPNAT ASTN1 ATCAY ATN1 ATP1A2 ATP1A3 ATP1B2 ATP6V0E2 ATP9A AUTS2 B3GAT1 B4GALNT4 BAALC BASP1 BRSK1 BRSK2 BSN C1QL1 CACNG4 CACNG7 CADM2 CADM3 CADM4 CDH2 CDH20
CDH4 CDK5R1 CELF3 CELSR2 CEND1 CERS1 CHL1 CLASP2 CLIP2 CLIP3 CLSTN1 CNTFR CORO2B CRACD CRB2 CRMP1 CSPG5 CTIF CTNNA2 CTNND2 CTXN1 DAAM2 DCHS1 DCLK1 DDR1
DENND2A DIRAS1 DKK3 DLG4 DNAJB2 DNM1 DPYSL3 DPYSL4 DPYSL5 DTNA DTX3 DYNC1LI2 ELAVL3 ELMOD1 ENHO ENO2 EVI5L FAIM2 FAM131B FAM168A FAM171A1 FAM171A2 FAM181B FAM219A FEZ1
FGF1 FMN2 FXYD6 FZD3 GABBR1 GAP43 GDF1 GDI1 GFAP GNAO1 GNB1 GNG2 GPM6B GPR162 GPR173 GPRC5B GRIA1 GRIK3 GRIK5 GTF2IP4 HIPK2 HPCAL4 ID4 INA IRX1
JPH4 KALRN KBTBD11 KCNA2 KCNJ10 KCNJ9 KCNQ2 KIAA1549L KIDINS220 KIF1A KIF1B KIF21A KIF21B KIF3C KIF5A KIF5C KLHDC8A LHFPL4 LINGO1 LLGL1 LMTK3 LRIG1 LRP4 LRRC4B LSAMP
LY6H MAGED4B MAP1A MAP2 MAP4K4 MAP6 MAPK10 MAPK4 MAPK8IP1 MAPK8IP2 MAPRE3 MAPT MARCKSL1 MEGF10 MEGF8 MGAT5B MLC1 MTCL2 MTSS2 MTURN MVB12B MYEF2 NACC2 NCAM1 NCAN
NCS1 NDFIP1 NDRG2 NDRG4 NEO1 NES NFASC NFIX NLGN2 NMNAT2 NOVA1 NPAS3 NR2F1 NRCAM NREP NRXN2 NSG2 NTM NTRK2 NYAP1 OLFM1 OLFM2 OLIG2 PAFAH1B1 PALM
PCDH10 PCDHGB6 PCDHGB7 PCDHGC3 PDZD4 PEA15 PEG10 PFN2 PHYHIPL PIANP PIP4K2B PLEKHB1 PMP2 PNMA1 PNMA2 PNMA8A PODXL2 POU3F2 POU3F3 PPFIA2 PRR36 PRRC2B PRRT2 PSD PSD2
PTN PTPRD PTPRS PTPRZ1 QKI RAB3A RAB6B RBFOX2 REEP2 RGMA RHBDL3 RIMS3 RND2 ROBO1 RTN3 RUFY3 RUNDC3A SBK1 SCAMP5 SCD5 SCRN1 SDC3 SEPTIN3 SEZ6L SHC3
SLC1A3 SLC22A17 SMOC1 SNAP91 SORT1 SOX1 SOX2 SOX8 SOX9 SPAG9 SPARCL1 SPTAN1 SRCIN1 ST8SIA2 STMN3 STMN4 STOX2 STX1B STXBP1 SV2A SYT11 TAFA5 TAGLN3 TCAF1 THRA
TMEFF1 TMEM151B TMEM178B TMEM59L TMOD2 TNIK TNPO2 TRIB2 TRIM2 TRIM67 TSPAN11 TTBK1 TTC3 TTYH1 TUB TUBA1A TUBB2A TUBB2B TUBB3 UNC13A VANGL2 WASF3 WSCD1 ZIC1 ZNF853

Kinase: DCLK2 (doublecortin like kinase 2)
